rRNA methylation
Macaca mulatta, Gene Ontology annotations

The posttranscriptional addition of methyl groups to specific residues in an rRNA molecule.

Identifier: GO:0031167
Parent terms: is a rRNA modification; is a RNA methylation
Child terms with annotated genes: rRNA 2'-O-methylation (1); rRNA base methylation (8)
Aspect: biological process
Evidence codes: IBA biological aspect of ancestor; IEA electronic annotation

Genes annotated directly (7):
- DIMT1 (DIM1 rRNA methyltransferase and ribosome maturation factor): involved in, IEA; IBA
- FBLL1 (fibrillarin like 1): involved in, IBA
- FTSJ3 (FtsJ RNA 2'-O-methyltransferase 3): involved in, IEA; IBA
- MRM1 (mitochondrial rRNA methyltransferase 1): involved in, IEA
- MRM2 (mitochondrial rRNA methyltransferase 2): involved in, IBA
- TRMT112 (tRNA methyltransferase activator subunit 11-2): involved in, IEA
- ZCCHC4 (zinc finger CCHC-type containing 4): involved in, IEA

Genes annotated directly: involved in, IBA; IEA (4):
TFB1M, METTL5, FBL, TFB2M

Further genes annotated to more specific terms (7):
ALG9, NOP2, NSUN5, METTL15, BUD23, EMG1, FDXACB1
